GO term: thiamine salvage
Species: Dictyostelium discoideum
Database: Gene Ontology annotations
Description: A process that generates thiamine (vitamin B1) from derivatives of it without de novo synthesis.
Identifier: GO:0036172
Parent terms: is a pyrimidine-containing compound salvage; is a thiamine biosynthetic process
Aspect: biological process
Evidence codes: IBA biological aspect of ancestor

Genes annotated directly (1):
- DDB_G0267546 (hypothetical protein): involved in, IBA
